Transcription factor: ISL2 (ISL LIM homeobox 2)
Species: Homo sapiens
Database: ChEA3 tissue library, muscle
Content: genes co-expressed with the factor in samples of this tissue

Co-expressed genes (300):
CDKN2A, HDAC1, GPRIN1, RAD54L, MCM7, RUMY4, RUMY2, RPL7A, E2F6P4, MYBL2, DSCC1, NCAPG2, CDC25A, CDC45, RPS2, FOXG1, ZWINT, MIS18A, CDCA5, NCAPD3, RUMY1, CDC6, CDC7, DNMT1, EXO1,
HAUS7, SP9, FANCA, NCAPH, RECQL4, RRM2, RNASEH2A, FOXM1, DSN1, FBXO5, MCM10, RPSA, CDT1, ASF1B, DDX12P, NUP205, USP1, ORC1, FANCI, BUB3, EEF2, DTL, TIMELESS, NEIL3, RFC2,
PSAT1P1, HMG20B, C9orf40, RAD51AP1, MAD2L1, TPGS2, NEMP1, CCDC74B, MCM2, PGRMC1, FANCG, EME1, CDCA7, MCM6, MCIDAS, PCNA, TOP1MT, TICRR, HOXB5, DEPDC1B, PMAIP1, HEY1, DLX4, RFC3, NUF2,
MEN1, PRPS2, HASPIN, NCAPG, BIRC5, RCC2, RFC5, HOXB6, SMARCD1, MTFR2, BLM, GLA, PRDM13, ZIC5, RPS4X, TRIP13, RFWD3, PRELID1P1, PTBP1, UBE2SP2, SNRPB, CAMKV, XRCC6, ANP32B, BORA,
TP53, NDC1, NT5C3B, E2F2, ERCC6L, PYGL, PSRC1, KIF2C, CDK2, NCAPD2, MESP2, MCM4, CSNK1E, CDCA8, PPP1R8, PRC1, PKMYT1, PRR14, FBL, CENPU, EZH2, WNT10B, FGF17, BARHL2, ADISSP,
DCLRE1B, RRP1B, KCNG3, RAD51, KHSRP, MREG, E2F1, PLK4, HBQ1, PRR22, SIGMAR1, SLC35B4, APOBEC3B, MNX1, SMKR1, RNF138, RP11-424C20.2, RUMY3, KMT5A, HOXD13, GINS2, CENPH, COCH, SPDYC, PBX4,
SSRP1, RHEBL1, DBF4, AURKB, RCC1, ARF1, HMX2, KIF4A, CYP4F32P, SRSF9, GEMIN4, CKMT1B, SPAG5, SLC25A35, GART, RNF40, CERS2, NKX2-2, DEPDC1, NMU, ESPL1, INTS14, AGBL5, RPL18, RAC3,
TYMS, RP5-862P8.2, LMNB1, ENTR1, SMC4, MELK, PACC1, SNRNP40, YTHDF2, MRGBP, TROAP, CDK1, POC1A, FEN1, MTA2, PRPF19, NPM1P9, TREX2, NUSAP1, CAMK2N2, CCT4, DHFR, FANCD2, ZIC2, PUSL1,
KIF15, MCUB, TAGLN2, EIF3D, SUPT16H, NUP188, GMNN, TP73, STMN3, GINS1, SF3B2, RRM2P3, KIF11, RBBP8, CKMT1A, TUBA1B, HCN3, ITPKA, FSD1, AK8, YWHAE, SCML2, CRYGD, SENP3, P2RX2,
TCF19, FIGNL1, PSMC3IP, NKX2-8, POLA2, LIG1, EEF1G, U2AF2, NPM2, EIF2AK1, HELLS, UNC119B, PPP4C, UBE2C, CAMK1, GDI1, FOXC1, GSTM3P1, PAICS, CDC20, TRIM11, RFC4, NKX2-4, NADK, PEF1,
KIFC1, TPX2, NLE1, IFT56, DNA2, CAD, RUSC1, POLDIP3, POLD1, CBX8, MTX1LP, NKX2-1, PRKCSH, STIL, CCNE2, MAGEA2B, CHEK1, GINS4, RRM1, RPL4, ZNF503, CIP2A, OTX1, SPEF1, DARS2,
TTLL12, HNRNPA3P1, ZWILCH, SASS6, RMI2, CDC25C, SLBP, NKRF, DVL2, PTGES3, DYNC2I2, EN2, EIF5AL1, YARS1, NUP50, TEDC2, ZNF887P, HPRT1, EIF4A3, TTK, POGLUT3, RGS19, TRAIP, PTMA, PLK1
